Set: HuO9
Species: Homo sapiens
Database: Harmonizome dataset Sanger Dependency Map Cancer Cell Line Proteomics
Link: https://cellmodelpassports.sanger.ac.uk/passports/SIDM00599
Set type: cell line
Association: gene-cell line associations by differential expression of genes across cell lines
Measurement: protein expression by mass spectrometry

Higher abundance (99):
MGAT2, SMPD3, RNA5SP422, LYRM4, VRK1, CCDC134, CRTAP, PTGES, TRPS1, URI1, DHRS4, HSPA2, SMARCA2, RIGI, KIDINS220, WLS, MYO1B, AKR7A3, MYH10, NUDT8, SATB2, RANBP6, HYOU1, P3H1, MTMR12,
CANT1, INTS3, PRDX4, CATSPER3, SACK1H, DYNLL1P7, RUNX2, SEC24D, UTRN, GLT8D1, FNTB, TMEM263, FERMT2, MMP14, CCDC167, PLCD1, NADK2, STX8, SNTA1, CADM1, BCL7C, SSR3, DNASE2, BLOC1S3, SRP19,
GPR132, CACUL1, GOLPH3, MED18, APOOL, TMEM11, DYNLL1, EPB41L2, RNF25, RFC3, NMNAT1, CTHRC1, CBX8, HTRA2, CTBP1, GOPC, RAB33B, SLC8A3, LOC100131795, DAP, TMEM119, DNAJC1, SCFD1, GPHN, DRD2,
PRRC2B, ALDH6A1, NME7, P4HA1, SUN2, MALT1, ARFGAP1, P4HA2, RAB11FIP5, VWA8, C5orf15, LLPH, RING1, TIMELESS, STX5, CEP295NL, RALGAPB, WAPL, HADH, CGREF1, C1orf198, SPTA1, ANKRD30B, NRCAM

Lower abundance (98):
NDUFS5, HSPD1, LAS1L, IL6ST, ABL1, ARIH1, MRPL38, SLC29A1, PUM1, CASP8, GLTP, ANKZF1, FGD3, BLOC1S1, CDK2AP1, LOC105371745, ATP2B2, RAB11B, RPL35, MRPS12, PACSIN2, SUGP1, EIF3C, ZNF384, MRPL49,
FAM76B, GRWD1, PDZD8, CTSV, OR4A7P, LGALS8, NCS1, PPIF, ALDH1B1, KIAA0586, NTPCR, NUP50, GHDC, DIP2B, BCAT2, DYNLL2, ITPR3, ZNHIT2, PCCB, FLVCR1, MYOF, SLC44A2, SP1, NUP160, NHP2,
TIMP1, INTS10, SCNM1, SF3B4, PCF11, PRPF31, RBM26, RNF114, YTHDC2, ROCK1, MRPL4, RFFL, PROX1, SLC39A6, HDAC7, OGFOD1, NKRF, MAL2, SLX9, MRPS14, ATXN7L3B, RAB3GAP1, NUP43, INTS9, SNIP1,
SRPK1, BAP1, PINX1, COMMD5, YBX3, RRP12, MRPS15, DDX55, ANAPC1, SIN3A, CTSC, TTYH3, TRIM24, CHMP6, DNAJA3, RPL37, NDUFA8, UCHL1, HNRNPF, MRPL9, ATP2B4, MOV10, GINS3
